abnormal lateral nasal prominence morphology
Mus musculus, Mouse Genome Informatics, Mammalian Phenotype annotations of single-gene genotypes

any structural anomaly of the lateral area of the two branches of a horseshoe-shaped mesenchymal swelling in the future nasal region of the embryo; it separates the olfactory pit from the developing eye and the ala of the nose/snout develops from it

Identifier: MP:0009902
Synonyms: abnormal lateral nasal fold morphology; abnormal lateral nasal process morphology
Parent terms: is a abnormal craniofacial development

Genes whose perturbation gives this phenotype (10):
- 2700049A03Rik (RIKEN cDNA 2700049A03 gene): 2700049A03Rik<tm1.2Arte>/2700049A03Rik<tm1.2Arte> PMID:21750036
- Alx1 (ALX homeobox 1): Alx1<em1Jian>/Alx1<em1Jian> PMID:35127681
- Dlx5 (distal-less homeobox 5): Dlx5<tm1Jlr>/Dlx5<tm1Jlr> PMID:10433912
- Esrp1 (epithelial splicing regulatory protein 1): Esrp1<tm1.2Rpc>/Esrp1<tm1.2Rpc> PMID:32253237
- Nubp2 (nucleotide binding protein 2): Nubp2<dor>/Nubp2<dor> PMID:31733190
- Pax6 (paired box 6): Pax6<4Neu>/Pax6<4Neu> PMID:11779807
- Rdh10 (retinol dehydrogenase 10 (all-trans)): Rdh10<trex>/Rdh10<trex> PMID:21305688
- Sp8 (trans-acting transcription factor 8): Sp8<tm1Smb>/Sp8<tm1Smb> PMID:23872235
- Tcof1 (treacle ribosome biogenesis factor 1): Tcof1<tm1Mjd>/Tcof1<+> PMID:10888597
- Tfap2a (transcription factor AP-2, alpha): Tfap2a<tm1Will>/Tfap2a<tm2.1Will> PMID:25381013
